NFASC
Homo sapiens, miEAA, NPInter mature

microRNAs (41):
hsa-miR-1202 hsa-miR-1224-3p hsa-miR-1228-3p hsa-miR-1229-3p hsa-miR-1266-5p hsa-miR-1269a hsa-miR-1278 hsa-miR-134-5p hsa-miR-141-3p hsa-miR-150-3p hsa-miR-15a-3p hsa-miR-15b-3p hsa-miR-16-1-3p hsa-miR-182-3p hsa-miR-195-3p hsa-miR-200a-3p hsa-miR-200b-3p hsa-miR-200c-3p hsa-miR-2116-3p hsa-miR-214-3p hsa-miR-3065-3p hsa-miR-3118 hsa-miR-3127-5p hsa-miR-3136-5p hsa-miR-33a-3p
hsa-miR-33b-3p hsa-miR-342-3p hsa-miR-377-3p hsa-miR-424-3p hsa-miR-4287 hsa-miR-429 hsa-miR-488-3p hsa-miR-497-3p hsa-miR-520a-3p hsa-miR-525-3p hsa-miR-586 hsa-miR-589-3p hsa-miR-593-3p hsa-miR-596 hsa-miR-664a-3p hsa-miR-6838-5p
